Organism: Mus musculus (genes given as human orthologs)
Source: Harmonizome dataset MPO Gene-Phenotype Associations
Set type: phenotype
Association: gene-phenotype associations from phenotyping studies of knockout mice
Measurement: association by various assays depending on phenotype

Genes (9):
- ATP4B (ATPase H+/K+ transporting subunit beta)
- FOXL1 (forkhead box L1)
- HRH2 (histamine receptor H2)
- KCNQ1 (potassium voltage-gated channel subfamily Q member 1)
- KEAP1 (kelch like ECH associated protein 1)
- NEUROG3 (neurogenin 3)
- OCLN (occludin)
- RUNX3 (RUNX family transcription factor 3)
- TFF1 (trefoil factor 1)

Set: increased stomach mucosa thickness
greater than the normal depth or width of the of the mucous layer of the stomach wall (Mammalian Phenotype Ontology, MP_0005211)
Link: http://www.informatics.jax.org/searches/Phat.cgi?id=MP:0005211
